Set: vascular endothelial growth factor signaling pathway
Species: Homo sapiens
Database: Harmonizome dataset GO Biological Process Annotations
Description: A series of molecular signals initiated by the binding of a vascular endothelial growth factor (VEGF) to a receptor on the surface of the target cell, and ending with regulation of a downstream cellular process, e.g. transcription. (Gene Ontology, GO_0038084)
Link: http://amigo.geneontology.org/amigo/term/GO:0038084
Set type: biological process
Association: gene-biological process associations from curated gene annotations
Measurement: association by literature curation

Genes (14):
FLT1, FLT3, FLT4, FOXC1, HSPB1, KDR, MYO1C, NRP1, NRP2, PDGFRA, PDGFRB, PRKD1, PRKD2, VEGFA
